# increased cell population growth at high temperature

Organism: Schizosaccharomyces pombe
Source: PomBase single-locus phenotype annotations

A cell population phenotype in which the growth of a population of cells is increased relative to normal in the vegetative growth phase of the life cycle at high temperatures.

Genes whose perturbation gives this phenotype (123):
- acb1 (acyl-coenzyme A binding protein): acb1delta (deletion, cell growth assay) PMID:37787768
- ani2 (FKBP-type peptidyl-prolyl cis-trans isomerase): ani2delta (deletion, cell growth assay) PMID:37787768
- arv1 (Arv1-like family protein Arv1): arv1delta (deletion, cell growth assay) PMID:37787768
- arx1 (ribosomal export complex protein Arx1): arx1delta (deletion, cell growth assay) PMID:37787768
- ash2 (Set1C complex and Lid2 complex subunit Ash2-trithorax family): ash2delta (deletion, cell growth assay) PMID:37787768
- asl1 (O-glucosyl hydrolase Asl1): asl1delta (deletion, cell growth assay) PMID:37787768
- atp2 (F1F0 ATP synthase subunit beta): atp2delta (deletion, cell growth assay) PMID:37787768
- atp4 (F0-ATPase subunit atp4): atp4delta (deletion, cell growth assay) PMID:37787768
- atp7 (F0-ATPase subunit D): atp7delta (deletion, cell growth assay) PMID:37787768
- caf1 (CCR4-NOT core DEDD family RNase subunit Caf1): caf1delta (deletion, cell growth assay) PMID:37787768
- cap1 (adenylyl cyclase-associated protein Cap1): cap1delta (deletion, cell growth assay) PMID:37787768
- cbp3 (ubiquinol cytochrome-c reductase assembly protein Cbp3): cbp3delta (deletion, cell growth assay) PMID:37787768
- ccq1 (shelterin complex HEAT repeat subunit Ccq1): ccq1delta (deletion, cell growth assay) PMID:37787768
- cdt2 (WD repeat protein Cdt2): cdt2delta (deletion, cell growth assay) PMID:37787768
- chp1 (heterochromatin (HP1) family chromodomain protein Chp1): chp1delta (deletion, cell growth assay) PMID:37787768
- clr4 (histone lysine H3-K9 methyltransferase (Suv39) Clr4): clr4delta (deletion, cell growth assay) PMID:37787768
- cpc2 (40S ribosomal protein RACK1): cpc2delta (deletion, cell growth assay) PMID:37787768
- csx1 (RNA-binding protein Csx1): csx1delta (deletion, cell growth assay) PMID:37787768
- cti1 (Cut3-interacting exosome subunit Cti1): cti1delta (deletion, cell growth assay) PMID:37787768
- dad1 (DASH complex subunit Dad1): dad1delta (deletion, cell growth assay) PMID:37787768
- dbl2 (DNA recombination protein Dbl2): dbl2delta (deletion, cell growth assay) PMID:37787768
- dbr1 (RNA lariat debranching enzyme Dbr1): dbr1delta (deletion, cell growth assay) PMID:37787768
- dip1 (endocytosis protein Dip1): dip1delta (deletion, cell growth assay) PMID:37787768
- dri1 (RNA-binding protein involved in heterochromatin assembly Dri1): dri1delta (deletion, cell growth assay) PMID:38269097
- duo1 (DASH complex subunit Duo1): duo1delta (deletion, cell growth assay) PMID:37787768
- erg28 (Erg28 protein): erg28delta (deletion, cell growth assay) PMID:37787768
- erp2 (COPII-coated vesicle-associated protein Erp2/3/4): erp2delta (deletion, cell growth assay) PMID:37787768
- frp1 (Fe(3+)-chelate reductase Frp1): frp1delta (deletion, cell growth assay) PMID:37787768
- ght5 (plasma membrane high-affinity glucose/fructose:proton symporter Ght5): ght5delta (deletion, cell growth assay) PMID:37787768
- git3 (G-protein-coupled receptor Git3): git3delta (deletion, cell growth assay) PMID:37787768
- glo2 (hydroxyacylglutathione hydrolase Glo2): glo2delta (deletion, cell growth assay) PMID:37787768
- hip4 (histone H3.3-H4 chaperone, HIR complex subunit Hip4): hip4delta (deletion, cell growth assay) PMID:37787768
- hmt2 (sulfide-quinone oxidoreductase): hmt2delta (deletion, cell growth assay) PMID:37787768
- hob3 (BAR adaptor protein Hob3): hob3delta (deletion, cell growth assay) PMID:37787768
- hpz2 (zf PARP type zinc finger protein Hpz2): hpz2delta (deletion, cell growth assay) PMID:37787768
- imt3 (mannosyltransferase Imt3): imt3delta (deletion, cell growth assay) PMID:37787768
- int6 (translation initiation factor): int6delta (deletion, cell growth assay) PMID:37787768
- iqw1 (WD repeat-containing protein): iqw1delta (deletion, cell growth assay) PMID:37787768
- ker1 (DNA-directed RNA polymerase I complex subunit Ker1): ker1delta (deletion, cell growth assay) PMID:37787768
- lys1 (aminoadipate-semialdehyde dehydrogenase): lys1delta (deletion, cell growth assay) PMID:37787768
- med13 (mediator complex subunit Med13): med13delta (deletion, cell growth assay) PMID:37787768
- mip1 (WD repeat-containing protein): mip1-R358A (amino_acid_mutation, Not assayed or wild type, cell growth assay) PMID:38269097; mip1-R504A (amino_acid_mutation, Not assayed or wild type, cell growth assay) PMID:38269097; mip1-Y533A (amino_acid_mutation, Not assayed or wild type, cell growth assay) PMID:38269097
- mks1 (protein Mks1): mks1-WE534,535AA (amino_acid_mutation, Not assayed or wild type, cell growth assay) PMID:38269097; mks1delta (deletion, cell growth assay) PMID:38269097; mks1(1-280) (partial_amino_acid_deletion, Not assayed or wild type, cell growth assay) PMID:38269097; 14 more
- mpa1 (protein Mpa1): mpa1delta (deletion, cell growth assay) PMID:37787768
- mtf2 (translation protein): mtf2delta (deletion, cell growth assay) PMID:37787768
- mtq2 (eRF1 methyltransferase Mtq2): mtq2delta (deletion, cell growth assay) PMID:38269097
- mub1 (MYND-type zinc finger protein Mub1): mub1delta (deletion, cell growth assay) PMID:37787768
- mus7 (DNA repair protein Mus7/Mms22): mus7delta (deletion, cell growth assay) PMID:37787768
- nab2 (poly(A)-binding protein Nab2): nab2delta (deletion, cell growth assay) PMID:37787768
- nab3 (poly(A)-binding protein Nab3): nab3delta (deletion, cell growth assay) PMID:37787768
- nop52 (Nop52 family nucleolar protein): nop52delta (deletion, cell growth assay) PMID:37787768
- npp106 (nucleoporin Npp106): npp106delta (deletion, cell growth assay) PMID:37787768
- nrm1 (protein nrm1): nrm1delta (deletion, cell growth assay) PMID:37787768
- pet801 (mitochondrial carrier, S-adenosylmethionine): pet801delta (deletion, cell growth assay) PMID:37787768
- plc1 (phosphoinositide phospholipase C Plc1): plc1delta (deletion, cell growth assay) PMID:37787768
- ppr2 (PPR repeat-containing protein Ppr2): ppr2delta (deletion, cell growth assay) PMID:37787768
- put2 (delta-1-pyrroline-5-carboxylate dehydrogenase): put2delta (deletion, cell growth assay) PMID:37787768
- pvg2 (Golgi 4,6-pyruvylated galactose (PvGal) residue biosynthesis protein Pvg2): pvg2delta (deletion, cell growth assay) PMID:37787768
- pxl1 (paxillin-like protein Pxl1): pxl1delta (deletion, cell growth assay) PMID:37787768
- rad24 (14-3-3 protein Rad24): rad24-E185V (amino_acid_mutation, Not assayed or wild type, cell growth assay) PMID:38269097; rad24delta (deletion, cell growth assay) PMID:38269097
- reb1 (RNA polymerase I transcription termination factor/ RNA polymerase II transcription factor Reb1): reb1delta (deletion, cell growth assay) PMID:37787768
- rec14 (Ski complex WD repeat subunit Ski8): rec14delta (deletion, cell growth assay) PMID:37787768
- red1 (protein Red1): red1delta (deletion, cell growth assay) PMID:37787768
- rhs1 (protein rhs1): rhs1delta (deletion, cell growth assay) PMID:38269097
- rlc1 (myosin II regulatory light chain Rlc1): rlc1delta (deletion, cell growth assay) PMID:37787768
- rok1 (ATP-dependent RNA helicase Rok1): rok1delta (deletion, cell growth assay) PMID:37787768
- rpl1702 (60S ribosomal protein uL22): rpl1702delta (deletion, cell growth assay) PMID:37787768
- rpl501 (60S ribosomal protein uL18): rpl501delta (deletion, cell growth assay) PMID:37787768
- rps401 (40S ribosomal protein eS4): rps401delta (deletion, cell growth assay) PMID:37787768
- rqh1 (RecQ type DNA helicase Rqh1): rqh1delta (deletion, cell growth assay) PMID:37787768
- rrp8 (rRNA methyltransferase Rrp8): rrp8delta (deletion, cell growth assay) PMID:37787768
- sck1 (serine/threonine protein kinase S6K family Sck1): sck1-K331A (amino_acid_mutation, Not assayed or wild type, cell growth assay) PMID:38269097; sck1delta (deletion, cell growth assay) PMID:38269097
- sdo1 (SBDS family ribosome maturation protein Sdo1): sdo1delta (deletion, cell growth assay) PMID:37787768
- sec28 (coatomer epsilon subunit protein): sec28delta (deletion, cell growth assay) PMID:37787768
- sep1 (DNA-binding forkhead transcription factor Sep1): sep1delta (deletion, cell growth assay) PMID:37787768
- sgf73 (SAGA complex deubiquitinating submodule subunit Sgf73): sgf73delta (deletion, cell growth assay) PMID:37787768
- sim3 (CENP-A chaperone, NASP family, Sim3): sim3delta (deletion, cell growth assay) PMID:37787768
- snf5 (SWI/SNF complex subunit Snf5): snf5delta (deletion, cell growth assay) PMID:37787768
- SPOM_SPAC1805.14 (uncharacterized protein): SPAC1805.14delta (deletion, cell growth assay) PMID:37787768
- SPOM_SPAC18B11.11 (GTPase-activating protein): SPAC18B11.11delta (deletion, cell growth assay) PMID:37787768
- SPOM_SPAC1F12.10C (NADPH-hemoprotein reductase): SPAC1F12.10cdelta (deletion, cell growth assay) PMID:37787768
- SPOM_SPAC27E2.11C (Schizosaccharomyces specific protein): SPAC27E2.11cdelta (deletion, cell growth assay) PMID:37787768
- SPOM_SPAC2C4.09 (uncharacterized protein): SPAC2C4.09delta (deletion, cell growth assay) PMID:37787768
- SPOM_SPAC4G8.04 (GTPase-activating protein): SPAC4G8.04delta (deletion, cell growth assay) PMID:37787768
- SPOM_SPAC5D6.04 (auxin family transmembrane transporter): SPAC5D6.04delta (deletion, cell growth assay) PMID:37787768
- SPOM_SPAP8A3.07C (phospho-2-dehydro-3-deoxyheptonate aldolase): aro3delta (deletion, cell growth assay) PMID:37787768
- SPOM_SPBC1604.03C (uncharacterized protein): SPBC1604.03cdelta (deletion, cell growth assay) PMID:37787768
- SPOM_SPBC17A3.05C (J domain-containing protein): SPBC17A3.05cdelta (deletion, cell growth assay) PMID:37787768
- SPOM_SPCC1259.16 (uncharacterized protein): SPCC1259.16delta (deletion, cell growth assay) PMID:37787768
- SPOM_SPCC18.17C (proteasome non-ATPase regulatory subunit): hsm3delta (deletion, cell growth assay) PMID:37787768
- SPOM_SPCC794.15 (uncharacterized protein): SPCC794.15delta (deletion, cell growth assay) PMID:37787768
- SPOM_SPNCRNA.1039 (ncRNA): SPNCRNA.1039+ (wild_type, Overexpression, cell growth assay) PMID:34984977
- SPOM_SPNCRNA.1073 (ncRNA): SPNCRNA.1073+ (wild_type, Overexpression, cell growth assay) PMID:34984977
- SPOM_SPNCRNA.1088 (ncRNA): SPNCRNA.1088+ (wild_type, Overexpression, cell growth assay) PMID:34984977
- SPOM_SPNCRNA.1097 (ncRNA): SPNCRNA.1097+ (wild_type, Overexpression, cell growth assay) PMID:34984977
- SPOM_SPNCRNA.1361 (ncRNA): SPNCRNA.1361+ (wild_type, Overexpression, cell growth assay) PMID:34984977
- SPOM_SPNCRNA.1415 (ncRNA): SPNCRNA.1415+ (wild_type, Overexpression, cell growth assay) PMID:34984977
- SPOM_SPNCRNA.1460 (ncRNA): SPNCRNA.1460+ (wild_type, Overexpression, cell growth assay) PMID:34984977
- SPOM_SPNCRNA.1501 (ncRNA): SPNCRNA.1501(1098-2471) (partial_nucleotide_deletion, Overexpression, cell growth assay) PMID:34984977
- SPOM_SPNCRNA.1651 (ncRNA): SPNCRNA.1651((-9)-95) (partial_nucleotide_deletion, Overexpression, cell growth assay) PMID:34984977
- SPOM_SPNCRNA.177 (ncRNA): SPNCRNA.177+ (wild_type, Overexpression, cell growth assay) PMID:34984977
- SPOM_SPNCRNA.187 (ncRNA): SPNCRNA.187+ (wild_type, Overexpression, cell growth assay) PMID:34984977
- SPOM_SPNCRNA.242 (ncRNA): SPNCRNA.242+ (wild_type, Overexpression, cell growth assay) PMID:34984977
- SPOM_SPNCRNA.284 (ncRNA): SPNCRNA.284+ (wild_type, Overexpression, cell growth assay) PMID:34984977
- SPOM_SPNCRNA.335 (ncRNA): SPNCRNA.335+ (wild_type, Overexpression, cell growth assay) PMID:34984977
- SPOM_SPNCRNA.377 (ncRNA): SPNCRNA.377+ (wild_type, Overexpression, cell growth assay) PMID:34984977
- SPOM_SPNCRNA.389 (ncRNA): SPNCRNA.389+ (wild_type, Overexpression, cell growth assay) PMID:34984977
- SPOM_SPNCRNA.400 (ncRNA): SPNCRNA.400+ (wild_type, Overexpression, cell growth assay) PMID:34984977
- SPOM_SPNCRNA.414 (ncRNA): SPNCRNA.414+ (wild_type, Overexpression, cell growth assay) PMID:34984977
- SPOM_SPNCRNA.745 (ncRNA): SPNCRNA.745+ (wild_type, Overexpression, cell growth assay) PMID:34984977
- SPOM_SPNCRNA.808 (ncRNA): SPNCRNA.808((-7)-150) (partial_nucleotide_deletion, Overexpression, cell growth assay) PMID:34984977; SPNCRNA.808+ (wild_type, Overexpression, cell growth assay) PMID:34984977
- SPOM_SPNCRNA.941 (ncRNA): SPNCRNA.941(145-922) (partial_nucleotide_deletion, Overexpression, cell growth assay) PMID:34984977
- SPOM_SPNCRNA.996 (ncRNA): SPNCRNA.996((-74)-487) (partial_nucleotide_deletion, Overexpression, cell growth assay) PMID:34984977
- spt6 (transcription elongation factor Spt6): spt6delta (deletion, cell growth assay) PMID:37787768
- ssr3 (SWI/SNF and RSC complex subunit Ssr3): ssr3delta (deletion, cell growth assay) PMID:37787768
- ssu72 (RNA polymerase II CTD phosphatase Ssu72): ssu72delta (deletion, cell growth assay) PMID:37787768
- svf1 (ER to Golgi ceramide transport protein, lipocalin superfamily Svf1): svf1delta (deletion, cell growth assay) PMID:37787768
- swd22 (Set1C-histone-H3K4 methyltransferase complex subunit Swd2): swd22delta (deletion, cell growth assay) PMID:37787768
- tup12 (transcriptional corepressor Tup12): tup12delta (deletion, cell growth assay) PMID:37787768
- usp102 (U1 snRNP-associated protein Usp102): usp102delta (deletion, cell growth assay) PMID:37787768
- wbp4 (WW domain-binding protein 4): wbp4delta (deletion, cell growth assay) PMID:37787768
- yar1 (ribosome biogenesis protein Yar1): yar1delta (deletion, cell growth assay) PMID:37787768
- ysp2 (peptidase family M17 cytoplasmic leucyl aminopeptidase yspII (LAP yspII)): ysp2delta (deletion, cell growth assay) PMID:37787768

Identifier: FYPO:0005258
Synonyms: increased vegetative cell population growth at high temperature
Parent terms: is a increased vegetative cell population growth
